Gene list: Lung-intermediate Monocyte
Species: Homo sapiens
Database: Enrichr library Tabula Sapiens
Set type: marker genes of a cell type
Resource: https://tabula-sapiens-portal.ds.czbiohub.org/

Genes (100):
- AIF1 (allograft inflammatory factor 1)
- B2M (beta-2-microglobulin)
- CD163 (CD163 molecule)
- CD74 (CD74 molecule)
- COTL1 (coactosin like F-actin binding protein 1)
- CST3 (cystatin C)
- CTSS (cathepsin S)
- CYBA (cytochrome b-245 alpha chain)
- EEF1A1 (eukaryotic translation elongation factor 1 alpha 1)
- EIF1 (eukaryotic translation initiation factor 1)
- FAU (FAU ubiquitin like and ribosomal protein S30 fusion)
- FCER1G (Fc epsilon receptor Ig)
- FOS (Fos proto-oncogene, AP-1 transcription factor subunit)
- FTH1 (ferritin heavy chain 1)
- FTL (ferritin light chain)
- H3-3A (H3.3 histone A)
- HLA-B (major histocompatibility complex, class I, B)
- HLA-DRA (major histocompatibility complex, class II, DR alpha)
- LGALS1 (galectin 1)
- LYZ (lysozyme)
- MT-ATP6 (mitochondrially encoded ATP synthase 6)
- MT-CO1 (mitochondrially encoded cytochrome c oxidase I)
- MT-CO2 (mitochondrially encoded cytochrome c oxidase II)
- MT-CO3 (mitochondrially encoded cytochrome c oxidase III)
- MT-CYB (mitochondrially encoded cytochrome b)
- MT-ND1 (mitochondrially encoded NADH dehydrogenase 1)
- MT-ND2 (mitochondrially encoded NADH dehydrogenase 2)
- MT-ND3 (mitochondrially encoded NADH dehydrogenase 3)
- MT-ND4 (mitochondrially encoded NADH dehydrogenase 4)
- NACA (nascent polypeptide associated complex subunit alpha)
- OAZ1 (ornithine decarboxylase antizyme 1)
- PFDN5 (prefoldin subunit 5)
- PTMA (prothymosin alpha)
- RPL11 (ribosomal protein L11)
- RPL12 (ribosomal protein L12)
- RPL13A (ribosomal protein L13a)
- RPL14 (ribosomal protein L14)
- RPL15 (ribosomal protein L15)
- RPL18 (ribosomal protein L18)
- RPL18A (ribosomal protein L18a)
- RPL19 (ribosomal protein L19)
- RPL21 (ribosomal protein L21)
- RPL26 (ribosomal protein L26)
- RPL27A (ribosomal protein L27a)
- RPL28 (ribosomal protein L28)
- RPL29 (ribosomal protein L29)
- RPL3 (ribosomal protein L3)
- RPL30 (ribosomal protein L30)
- RPL32 (ribosomal protein L32)
- RPL34 (ribosomal protein L34)
- RPL35A (ribosomal protein L35a)
- RPL36 (ribosomal protein L36)
- RPL37 (ribosomal protein L37)
- RPL37A (ribosomal protein L37a)
- RPL39 (ribosomal protein L39)
- RPL41 (ribosomal protein L41)
- RPL6 (ribosomal protein L6)
- RPL7A (ribosomal protein L7a)
- RPL8 (ribosomal protein L8)
- RPL9 (ribosomal protein L9)
- RPLP1 (ribosomal protein lateral stalk subunit P1)
- RPLP2 (ribosomal protein lateral stalk subunit P2)
- RPS11 (ribosomal protein S11)
- RPS13 (ribosomal protein S13)
- RPS14 (ribosomal protein S14)
- RPS15 (ribosomal protein S15)
- RPS15A (ribosomal protein S15a)
- RPS16 (ribosomal protein S16)
- RPS18 (ribosomal protein S18)
- RPS19 (ribosomal protein S19)
- RPS2 (ribosomal protein S2)
- RPS20 (ribosomal protein S20)
- RPS23 (ribosomal protein S23)
- RPS24 (ribosomal protein S24)
- RPS27 (ribosomal protein S27)
- RPS27A (ribosomal protein S27a)
- RPS28 (ribosomal protein S28)
- RPS29 (ribosomal protein S29)
- RPS3 (ribosomal protein S3)
- RPS3A (ribosomal protein S3A)
- RPS4X (ribosomal protein S4 X-linked)
- RPS6 (ribosomal protein S6)
- RPS7 (ribosomal protein S7)
- RPS8 (ribosomal protein S8)
- RPS9 (ribosomal protein S9)
- S100A10 (S100 calcium binding protein A10)
- S100A11 (S100 calcium binding protein A11)
- S100A4 (S100 calcium binding protein A4)
- S100A6 (S100 calcium binding protein A6)
- S100A8 (S100 calcium binding protein A8)
- S100A9 (S100 calcium binding protein A9)
- SH3BGRL3 (SH3 domain binding glutamate rich protein like 3)
- SRGN (serglycin)
- TMSB10 (thymosin beta 10)
- TMSB4X (thymosin beta 4 X-linked)
- TPT1 (tumor protein, translationally-controlled 1)
- TXNIP (thioredoxin interacting protein)
- TYROBP (transmembrane immune signaling adaptor TYROBP)
- UBA52 (ubiquitin A-52 residue ribosomal protein fusion product 1)
- VIM (vimentin)
